# potassium ion homeostasis (GO:0055075)

Organism: Caenorhabditis elegans
Source: WormEnrichr library Coexpression Predicted GO Biological Process 2018
Set type: genes predicted for the term from their co-expression with genes already linked to it

Genes (151):
vab-19, adt-2, strt-10, pde-4, unc-116, bas-1, tbc-14, abts-3, unc-36, aldo-1, mans-2, tub-2, pde-6, unc-13, catp-7, mgl-2, unc-52, kin-1, kcc-1, egl-15, F21D12.3, smp-2, camt-1, gon-1, plc-1,
nhl-1, madf-9, acy-3, fbl-1, glo-4, inx-16, haf-9, snf-3, unc-68, nkb-1, haf-4, csq-1, fshr-1, vha-20, eef-1A.2, trak-1, unc-82, tpa-1, gcy-28, Y16B4A.2, gap-1, vha-5, prdh-1, pat-12, zfh-2,
gck-3, gon-2, Y32F6A.4, nhx-8, nkb-3, eat-17, ctsa-3.1, alp-1, egl-10, Y92H12A.2, bar-1, lin-18, lin-14, Y47G6A.5, aat-5, gtl-1, unc-43, F54D1.6, hda-4, egl-4, eps-8, C14H10.3, nhx-4, sma-10, bcat-1,
tom-1, Y70G10A.3, unc-22, cpna-1, mca-2, ncr-1, R07E3.1, klf-1, pept-1, ceh-18, let-805, nep-2, AC3.5, itr-1, vha-16, tank-1, unc-9, him-4, pept-3, par-1, vha-6, abt-4, dlk-1, ctsa-2, got-1.2,
unc-49, mlt-7, vglu-2, kin-29, sma-5, C38H2.2, kcc-2, twk-8, rig-6, gcy-12, C18B2.5, egl-19, lev-11, mbl-1, pcp-3, tax-6, eat-6, hif-1, pat-2, B0303.11, fozi-1, aman-3, gbb-1, saeg-1, jph-1,
ace-2, gpd-3, gcp-2.1, mrp-1, slo-2, cpz-2, mlc-1, lfe-2, egl-8, gpd-2, emb-9, pcp-1, dhcr-24, kin-2, deb-1, ccch-1, pgp-10, K02F3.2, pgp-3, unc-53, abt-2, tat-2, mca-3, unc-54, pod-2,
daf-12
